Apical recycling endosome
Homo sapiens, Enrichr library Jensen COMPARTMENTS

Set type: proteins located in a subcellular compartment
Resource: http://compartments.jensenlab.org/

Genes (47):
- RAB4A (RAB4A, member RAS oncogene family)
- RAB11FIP2 (RAB11 family interacting protein 2)
- RAB11FIP5 (RAB11 family interacting protein 5)
- LGALS4 (galectin 4)
- RAB5A (RAB5A, member RAS oncogene family)
- MUC1 (mucin 1, cell surface associated)
- CACNA1C (calcium voltage-gated channel subunit alpha1 C)
- TF (transferrin)
- PODXL (podocalyxin like)
- AGFG1 (ArfGAP with FG repeats 1)
- RAB25 (RAB25, member RAS oncogene family)
- KIF16B (kinesin family member 16B)
- EXOC7 (exocyst complex component 7)
- RAP2A (RAP2A, member of RAS oncogene family)
- RAP2C (RAP2C, member of RAS oncogene family)
- AQP7 (aquaporin 7)
- ABCB11 (ATP binding cassette subfamily B member 11)
- FCGRT (Fc gamma receptor and transporter)
- AQP3 (aquaporin 3 (Gill blood group))
- AP2B1 (adaptor related protein complex 2 subunit beta 1)
- CD79A (CD79a molecule)
- SLC26A4 (solute carrier family 26 member 4)
- A4GALT (alpha 1,4-galactosyltransferase (P1PK blood group))
- EEA1 (early endosome antigen 1)
- STX3 (syntaxin 3)
- AQP11 (aquaporin 11)
- ATP8B1 (ATPase phospholipid transporting 8B1)
- TFRC (transferrin receptor)
- EXOC3 (exocyst complex component 3)
- CST8 (cystatin 8)
- ST6GAL1 (ST6 beta-galactoside alpha-2,6-sialyltransferase 1)
- TGOLN2 (trans-golgi network protein 2)
- RAB11FIP1 (RAB11 family interacting protein 1)
- LRP2 (LDL receptor related protein 2)
- CD164 (CD164 molecule)
- CNTN1 (contactin 1)
- AQP1 (aquaporin 1 (Colton blood group))
- EFNB2 (ephrin B2)
- EXOC6 (exocyst complex component 6)
- AQP6 (aquaporin 6)
- OPTN (optineurin)
- PIGR (polymeric immunoglobulin receptor)
- RAB11A (RAB11A, member RAS oncogene family)
- EXOC4 (exocyst complex component 4)
- RAB17 (RAB17, member RAS oncogene family)
- MYO5B (myosin VB)
- LGALS3 (galectin 3)
